Gene list: Non-homologous end joining(Mus musculus)
Organism: Mus musculus (genes given as human orthologs)
Source: Harmonizome dataset WikiPathways Pathways
Set type: pathway
Link: http://www.wikipathways.org/instance/WP1242_r69140

Genes (7):
- MRE11 (MRE11 double strand break repair nuclease)
- NHEJ1 (non-homologous end joining factor 1)
- PRKDC (protein kinase, DNA-activated, catalytic subunit)
- RAD50 (RAD50 double strand break repair protein)
- XRCC4 (X-ray repair cross complementing 4)
- XRCC5 (X-ray repair cross complementing 5)
- XRCC6 (X-ray repair cross complementing 6)
